Organism: Mus musculus
Source: Gene Ontology annotations
Aspect: biological process
Evidence codes: IEA electronic annotation; ISO sequence orthology; ISS sequence or structural similarity

Genes annotated directly (1):
- Zdhhc3 (zinc finger, DHHC domain containing 3): involved in, ISS; IEA; ISO

GO term: lipoprotein localization to membrane
A process in which a lipoprotein is transported to, or maintained in, a specific location in a membrane.
Identifier: GO:0044873
Parent terms: is a lipoprotein localization; is a localization within membrane
